Disease: 46 XX gonadal dysgenesis
Species: Drosophila melanogaster
Database: Alliance of Genome Resources disease annotations
Description: A gonadal dysgenesis that is characterized by the lack of functional ovaries to induce puberty in an otherwise 46,XX female.
Identifier: DOID:14450
Synonyms: Gonadal Dysgenesis, XX Type; Ovarian Dysgenesis; Pure Gonadal Dysgenesis, 46,XX; XXGD; XX Gonadal Dysgenesis
Parent terms: is a gonadal dysgenesis; is a 46, XX Disorders of Sex Development; is a Primary Ovarian Failure
Child terms with annotated genes: ovarian dysgenesis 1 (1); ovarian dysgenesis 6 (1); ovarian dysgenesis 7 (1); 46,XX sex reversal 2 (1)
Evidence codes: IEA electronic annotation

Associated genes (4):
- Brca2 (BRCA2, DNA repair associated): implicated, CEA (Brca2<KO>) PMID:30207912
- Fancl (fancl): implicated via orthology, IEA based on Fancl (Mmu)
- Lgr1 (Leucine-rich repeat-containing G protein-coupled receptor 1): implicated via orthology, IEA based on FSHR (Hsa)
- Nup107 (Nucleoporin 107kD): implicated, CEA (P{mRFP-Nup107.D364N}unspecified) PMID:26485283

Further genes annotated to more specific terms (2):
mRpS22, Sox100B
